microRNA set: Xcr1
Species: Mus musculus
Database: miEAA, miRTarBase mature

microRNAs (14):
mmu-miR-129-1-3p mmu-miR-129-2-3p mmu-miR-1896 mmu-miR-290a-5p mmu-miR-292a-5p mmu-miR-3064-5p mmu-miR-3085-3p mmu-miR-3087-3p mmu-miR-3110-5p mmu-miR-335-3p mmu-miR-3470b mmu-miR-5101 mmu-miR-5125 mmu-miR-669b-5p
